Organism: Canis lupus familiaris
Source: Gene Ontology annotations
Aspect: biological process
Evidence codes: IBA biological aspect of ancestor; IEA electronic annotation

Genes annotated directly (1):
- HAUS5 (HAUS augmin like complex subunit 5): involved in, IEA; IBA

Genes annotated directly: involved in, IBA (9):
- A0A8I3MHE3
- A0A8I3MRE1
- A0A8I3NPG2
- A0A8I3P3I5
- LOC100682736 (microtubule-associated protein RP/EB family member 1-like)
- LOC102152698 (microtubule-associated protein RP/EB family member 1-like)
- MAPRE1 (microtubule associated protein RP/EB family member 1)
- MAPRE3 (microtubule associated protein RP/EB family member 3)
- PPP2R1B (protein phosphatase 2 scaffold subunit Abeta)

Genes annotated directly: involved in, IEA (13):
RPS3, HAUS6, MAP9, NEK2, NCOR1, KIF11, AURKC, HAUS8, TUBGCP3, HAUS1, HDAC3, HAUS2, INO80

Genes annotated directly: involved in, IBA; IEA (7):
HAUS7, KASH5, SAC3D1, TUBGCP2, TUBGCP4, TUBGCP5, TUBGCP6

Further genes annotated to more specific terms (41):
INCENP, SPICE1, CLASP1, KIF20A, STAG2, ABRAXAS2, KIF4A, PRICKLE1, MAP10, UHRF1, AAAS, KIF20B, CLASP2, KIFC1, CCDC61, NDC80, KIF23, LOC100687713, PTEN, ABRAXAS1, DCAF13, MZT1, SMC1A, RACGAP1, RAB11A,
SMC3, LZTS2, PRC1, CHEK2, WASHC5, CCDC66, TPX2, SEH1L, DDB1, ARHGEF10, WRAP73, MISP, ZNF207, NUMA1, KIF3B, PIBF1

GO term: spindle assembly
The aggregation, arrangement and bonding together of a set of components to form the spindle, the array of microtubules and associated molecules that serves to move duplicated chromosomes apart.
Identifier: GO:0051225
Synonyms: bipolar spindle biosynthesis; bipolar spindle formation; spindle biosynthesis; spindle formation
Parent terms: is a spindle organization; is a membraneless organelle assembly; part of chromosome segregation
Child terms with annotated genes: spindle midzone assembly (7); anastral spindle assembly (1); meiotic spindle assembly (5); mitotic spindle assembly (35)
